microRNA set: TPI1
Species: Homo sapiens
Database: miEAA, miRTarBase mature

microRNAs (66):
- hsa-miR-10a-5p
- hsa-miR-1207-5p
- hsa-miR-1255a
- hsa-miR-1255b-5p
- hsa-miR-125a-5p
- hsa-miR-1266-3p
- hsa-miR-140-3p
- hsa-miR-15a-5p
- hsa-miR-16-5p
- hsa-miR-193b-3p
- hsa-miR-195-5p
- hsa-miR-1976
- hsa-miR-2116-5p
- hsa-miR-22-5p
- hsa-miR-26b-3p
- hsa-miR-30a-5p
- hsa-miR-30c-1-3p
- hsa-miR-30c-2-3p
- hsa-miR-3202
- hsa-miR-320a-3p
- hsa-miR-320b
- hsa-miR-331-3p
- hsa-miR-3616-3p
- hsa-miR-3622a-5p
- hsa-miR-383-3p
- hsa-miR-432-3p
- hsa-miR-4436b-3p
- hsa-miR-4468
- hsa-miR-4476
- hsa-miR-4533
- hsa-miR-4632-5p
- hsa-miR-4677-5p
- hsa-miR-4717-5p
- hsa-miR-4719
- hsa-miR-4722-3p
- hsa-miR-4736
- hsa-miR-4763-3p
- hsa-miR-483-3p
- hsa-miR-5004-3p
- hsa-miR-5008-5p
- hsa-miR-564
- hsa-miR-578
- hsa-miR-582-5p
- hsa-miR-593-5p
- hsa-miR-6081
- hsa-miR-6089
- hsa-miR-615-3p
- hsa-miR-649
- hsa-miR-6727-3p
- hsa-miR-6731-5p
- hsa-miR-6735-5p
- hsa-miR-6744-5p
- hsa-miR-6747-3p
- hsa-miR-6755-5p
- hsa-miR-6788-5p
- hsa-miR-6871-5p
- hsa-miR-6876-5p
- hsa-miR-6878-5p
- hsa-miR-6879-5p
- hsa-miR-7150
- hsa-miR-7153-3p
- hsa-miR-7515
- hsa-miR-767-5p
- hsa-miR-7843-5p
- hsa-miR-8085
- hsa-miR-873-5p
